Gene list: regulation of hematopoietic progenitor cell differentiation (GO:1901532)
Species: Danio rerio
Database: FishEnrichr library GO Biological Process GeneRIF Predicted zscore
Set type: genes predicted for the term from their co-expression with genes already linked to it

Genes (90):
- abcc6a (ATP binding cassette subfamily C member 6a)
- acvrl1 (activin A receptor like type 1)
- angptl3 (angiopoietin like 3)
- ar (androgen receptor)
- boc (BOC cell adhesion associated, oncogene regulated)
- cad (carbamoyl-phosphate synthetase 2, aspartate transcarbamylase, and dihydroorotase)
- cav1 (caveolin 1)
- cavin1b (caveolae associated protein 1b)
- ccdc80 (coiled-coil domain containing 80)
- cisha (cytokine inducible SH2 containing protein a)
- col9a1b (collagen, type IX, alpha 1b)
- crabp2a (cellular retinoic acid binding protein 2, a)
- creb3l2 (cAMP responsive element binding protein 3 like 2)
- crispld2 (cysteine rich secretory protein LCCL domain containing 2)
- csad (cysteine sulfinic acid decarboxylase)
- ctnna1 (catenin alpha 1)
- cxadr (CXADR cell adhesion molecule)
- cxcl18b (chemokine (C-X-C motif) ligand 18b)
- cyp26b1 (cytochrome P450 family 26 subfamily B member 1)
- dlx3b (distal-less homeobox 3b)
- dpt (dermatopontin)
- dusp6 (dual specificity phosphatase 6)
- efnb2b (ephrin B2b)
- egfra (epidermal growth factor receptor a (erythroblastic leukemia viral (v-erb-b) oncogene homolog, avian))
- egr1 (early growth response 1)
- enpp2 (ectonucleotide pyrophosphatase/phosphodiesterase 2)
- ephb4b (eph receptor B4b)
- f10 (coagulation factor X)
- fgf3 (fibroblast growth factor 3)
- fn1b (fibronectin 1b)
- fosab (Fos proto-oncogene, AP-1 transcription factor subunit b)
- fosl2 (FOS like 2, AP-1 transcription factor subunit)
- foxa2 (forkhead box A2)
- foxa3 (forkhead box A3)
- foxc1b (forkhead box C1b)
- foxl2a (forkhead box L2a)
- fzd7a (frizzled class receptor 7a)
- gadd45ba (growth arrest and DNA damage inducible beta a)
- gata6 (GATA binding protein 6)
- grhl1 (grainyhead like transcription factor 1)
- hnf1ba (HNF1 homeobox Ba)
- hspa5 (heat shock protein family A (Hsp70) member 5)
- il4r.1 (interleukin 4 receptor, tandem duplicate 1)
- jag1b (jagged canonical Notch ligand 1b)
- jdp2b (Jun dimerization protein 2b)
- jun (Jun proto-oncogene, AP-1 transcription factor subunit)
- jupa (junction plakoglobin a)
- klf4 (KLF transcription factor 4)
- krt8 (keratin 8)
- lamb1a (laminin subunit beta 1a)
- ltbp3 (latent transforming growth factor beta binding protein 3)
- mmp14a (matrix metallopeptidase 14a (membrane-inserted))
- mmp2 (matrix metallopeptidase 2)
- mttp (microsomal triglyceride transfer protein)
- myo1ea (myosin IEa)
- nocta (nocturnin a)
- nog2 (noggin 2)
- pard6gb (par-6 family cell polarity regulator gamma b)
- pdgfrb (platelet-derived growth factor receptor, beta polypeptide)
- piezo1 (piezo type mechanosensitive ion channel component 1 (Er blood group))
- plod1a (procollagen-lysine, 2-oxoglutarate 5-dioxygenase 1a)
- plxnb2a.1 (plexin b2a, tandem duplicate 1)
- prpf8 (pre-mRNA processing factor 8)
- ptges (prostaglandin E synthase)
- runx2b (RUNX family transcription factor 2b)
- scube3 (signal peptide, CUB domain, EGF-like 3)
- sdc2 (syndecan 2)
- sdc4 (syndecan 4)
- selenon (selenoprotein N)
- slc20a1b (solute carrier family 20 member 1b)
- slc25a25a (solute carrier family 25 member 25a)
- slc26a2 (solute carrier family 26 member 2)
- socs3a (suppressor of cytokine signaling 3a)
- sparc (secreted protein, acidic, cysteine-rich (osteonectin))
- spry4 (sprouty homolog 4 (Drosophila))
- sqstm1 (sequestosome 1)
- sulf1 (sulfatase 1)
- tcf21 (transcription factor 21)
- tgfb1a (transforming growth factor, beta 1a)
- tgfb2 (transforming growth factor, beta 2)
- tgfb3 (transforming growth factor, beta 3)
- tnpo2a (transportin 2a)
- vegfd (vascular endothelial growth factor D)
- wls (Wnt ligand secretion mediator)
- wnt5a (wingless-type MMTV integration site family, member 5a)
- wnt5b (wingless-type MMTV integration site family, member 5b)
- wt1a (WT1 transcription factor a)
- wt1b (WT1 transcription factor b)
- xbp1 (X-box binding protein 1)
- yap1 (Yes1 associated transcriptional regulator)
